Gene set: Abnormal serum enzyme levels
Species: Homo sapiens
Database: Enrichr library PheWeb 2019
Set type: genes mapped to variants associated with a trait
Resource: http://pheweb.sph.umich.edu/

Genes (33):
- AC004899.1
- AC073657.1
- AJAP1 (adherens junctions associated protein 1)
- ANGPT1 (angiopoietin 1)
- APC (APC regulator of Wnt signaling pathway)
- C9orf57 (chromosome 9 open reading frame 57)
- CNTN4 (contactin 4)
- CORO7 (coronin 7)
- CORO7-PAM16 (CORO7-PAM16 readthrough)
- COX10 (cytochrome c oxidase assembly factor heme A:farnesyltransferase COX10)
- CTC-487M23.8
- CTC-554D6.1
- DCP2 (decapping mRNA 2)
- ETFDH (electron transfer flavoprotein dehydrogenase)
- FGF10 (fibroblast growth factor 10)
- GRIK2 (glutamate ionotropic receptor kainate type subunit 2)
- HLA-DRA (major histocompatibility complex, class II, DR alpha)
- HLA-DRB5 (major histocompatibility complex, class II, DR beta 5)
- IRX2 (iroquois homeobox 2)
- JMJD7 (jumonji domain containing 7)
- JMJD7-PLA2G4B (JMJD7-PLA2G4B readthrough)
- LINC01619 (long independently transcribed non-coding RNA 1619)
- MAPKBP1 (mitogen-activated protein kinase binding protein 1)
- MGA (MAX dimerization protein MGA)
- NIBAN1 (niban apoptosis regulator 1)
- PITPNM2 (phosphatidylinositol transfer protein membrane associated 2)
- PLA2G4B (phospholipase A2 group IVB)
- REEP5 (receptor accessory protein 5)
- SERPINA1 (serpin family A member 1)
- SLC14A2 (solute carrier family 14 member 2)
- SLCO1B3 (solute carrier organic anion transporter family member 1B3)
- SMARCAD1 (SNF2 related chromatin remodeling ATPase with DExD box 1)
- SRP19 (signal recognition particle 19)
